Organism: Mus musculus
Source: miEAA, miRWalk GO mature

microRNAs (1):
- mmu-miR-124-3p

microRNA set: GO0002238 response to molecule of fungal origin
